Phenotype: Abnormal circulating lipid concentration
Species: Homo sapiens
Database: Human Phenotype Ontology gene annotations
Description: Any deviation from the normal concentration of lipid in the blood circulation.
Identifier: HP:0003119
Synonyms: Abnormal lipid level
Parent terms: is a Abnormal circulating organic compound concentration
Child terms with annotated genes: Hyperlipidemia (168); Abnormal circulating cholesterol concentration (162); Abnormal circulating fatty acid concentration (77); Hyperapobetalipoproteinemia (1); Increased circulating farnesol concentration (1); Elevated circulating sitosterol concentration (2); Abnormal circulating phospholipid concentration (3); Hypolipidemia (8); Abnormal circulating beta-carotene concentration (1); Elevated circulating monomethyl sterol concentration (1); Elevated circulating dimethyl sterol concentration (1); Elevated circulating methysterol concentration (1); Elevated circulating C-triol concentration (2); Elevated circulating lysosphingomyelin concentration (1)
Further genes annotated only to more specific terms: 305

Genes with this phenotype in their diseases (40):
- ABCA1 (ATP binding cassette subfamily A member 1): Apolipoprotein A-I deficiency (ORPHA:425, very frequent)
- ABCC8 (ATP binding cassette subfamily C member 8): maturity-onset diabetes of the young type 12 (OMIM:621196, 1/1)
- APOA1 (apolipoprotein A1): Apolipoprotein A-I deficiency (ORPHA:425, very frequent)
- AR (androgen receptor): Kennedy disease (ORPHA:481, occasional)
- BAZ1B (bromodomain adjacent to zinc finger domain 1B): Williams syndrome (ORPHA:904, occasional)
- BUD23 (BUD23 rRNA methyltransferase and ribosome maturation factor): Williams syndrome (ORPHA:904, occasional)
- CLIP2 (CAP-Gly domain containing linker protein 2): Williams syndrome (ORPHA:904, occasional)
- DNAJC30 (DnaJ heat shock protein family (Hsp40) member C30): Williams syndrome (ORPHA:904, occasional)
- EIF4H (eukaryotic translation initiation factor 4H): Williams syndrome (ORPHA:904, occasional)
- ELN (elastin): Williams syndrome (ORPHA:904, occasional)
- FBN1 (fibrillin 1): Stiff skin syndrome (ORPHA:2833, occasional)
- FKBP6 (FKBP prolyl isomerase family member 6 (inactive)): Williams syndrome (ORPHA:904, occasional)
- GLA (galactosidase alpha): Fabry disease (ORPHA:324, frequent)
- GTF2I (general transcription factor IIi): Williams syndrome (ORPHA:904, occasional)
- GTF2IRD1 (GTF2I repeat domain containing 1): Williams syndrome (ORPHA:904, occasional)
- GTF2IRD2 (GTF2I repeat domain containing 2): Williams syndrome (ORPHA:904, occasional)
- HR (HR lysine demethylase and nuclear receptor corepressor): Alopecia universalis (ORPHA:701, occasional)
- IL12A (interleukin 12A): Primary biliary cholangitis (ORPHA:186, frequent)
- IL12RB1 (interleukin 12 receptor subunit beta 1): Primary biliary cholangitis (ORPHA:186, frequent)
- IRF5 (interferon regulatory factor 5): Primary biliary cholangitis (ORPHA:186, frequent)
- LAMB1 (laminin subunit beta 1): adult-onset leukoencephalopathy without lacunae (OMIM:621424, 1/1)
- LIMK1 (LIM domain kinase 1): Williams syndrome (ORPHA:904, occasional)
- LIPE (lipase E, hormone sensitive type): LIPE-related familial partial lipodystrophy (OMIM:615980)
- LMNB2 (lamin B2): lipodystrophy, partial, acquired, susceptibility to (OMIM:608709)
- METTL27 (methyltransferase like 27): Williams syndrome (ORPHA:904, occasional)
- MMEL1 (membrane metalloendopeptidase like 1): Primary biliary cholangitis (ORPHA:186, frequent)
- NCF1 (neutrophil cytosolic factor 1): Williams syndrome (ORPHA:904, occasional)
- POU2AF1 (POU class 2 homeobox associating factor 1): Primary biliary cholangitis (ORPHA:186, frequent)
- RFC2 (replication factor C subunit 2): Williams syndrome (ORPHA:904, occasional)
- SLC25A13 (solute carrier family 25 member 13): Neonatal intrahepatic cholestasis due to citrin deficiency (ORPHA:247598, very frequent)
- SMPD1 (sphingomyelin phosphodiesterase 1): Chronic visceral acid sphingomyelinase deficiency (ORPHA:77293, frequent)
- SPIB (Spi-B transcription factor): Primary biliary cholangitis (ORPHA:186, frequent)
- STX1A (syntaxin 1A): Williams syndrome (ORPHA:904, occasional)
- TBCK (TBC1 domain containing kinase): TBCK-related encephalopathy-severe hypotonia-craniofacial dysmorphism syndrome (ORPHA:488632, frequent)
- TBL2 (transducin beta like 2): Williams syndrome (ORPHA:904, occasional)
- TMEM270 (transmembrane protein 270): Williams syndrome (ORPHA:904, occasional)
- TNFSF15 (TNF superfamily member 15): Primary biliary cholangitis (ORPHA:186, frequent)
- TNPO3 (transportin 3): Primary biliary cholangitis (ORPHA:186, frequent)
- VPS37D (VPS37D subunit of ESCRT-I): Williams syndrome (ORPHA:904, occasional)
- XRCC4 (X-ray repair cross complementing 4): short stature, microcephaly, and endocrine dysfunction (OMIM:616541)

Genes in whose patients this phenotype was looked for and not seen (1):
- BUD13 : achalasia-progeroid syndrome (OMIM:621123, 0/3)
